# Loss of Function of TGFBR1 in Cancer

Organism: Homo sapiens
Source: miEAA, miRPathDB Reactome mature

microRNAs (24):
- hsa-miR-33a-3p
- hsa-miR-181a-5p
- hsa-miR-146a-5p
- hsa-let-7f-2-3p
- hsa-miR-301a-3p
- hsa-miR-4643
- hsa-miR-18a-5p
- hsa-miR-4295
- hsa-miR-29b-1-5p
- hsa-miR-199a-5p
- hsa-miR-106a-5p
- hsa-miR-1185-1-3p
- hsa-miR-200a-3p
- hsa-miR-1185-2-3p
- hsa-miR-130a-3p
- hsa-miR-323a-3p
- hsa-miR-15b-5p
- hsa-miR-301b-3p
- hsa-miR-503-3p
- hsa-miR-145-5p
- hsa-miR-202-5p
- hsa-miR-3666
- hsa-miR-181c-5p
- hsa-miR-590-5p
